Organism: Homo sapiens
Source: DSigDB
Evidence: approved drug, PubChem bioassay activity

Targets (3):
- ADH1B (alcohol dehydrogenase 1B (class I), beta polypeptide)
- ADH1A (alcohol dehydrogenase 1A (class I), alpha polypeptide)
- ADH1C (alcohol dehydrogenase 1C (class I), gamma polypeptide)

Compound: 4-Methylpyrazole
